Organism: Homo sapiens
Source: miEAA, miRTarBase mature

microRNAs (10):
hsa-miR-1976 hsa-miR-23a-5p hsa-miR-23b-5p hsa-miR-26b-5p hsa-miR-4279 hsa-miR-4722-3p hsa-miR-4740-3p hsa-miR-6727-3p hsa-miR-6747-3p hsa-miR-6778-3p

microRNA set: SEC22A
